Organism: Mus musculus
Source: miEAA, miRBase Seed family mature

microRNAs (1):
- mmu-miR-6982-5p

microRNA set: UGGAGGA
